Organism: Drosophila melanogaster
Source: Alliance of Genome Resources disease annotations
Evidence codes: IEA electronic annotation

Associated genes (2):
- Spn77Bb (Serpin 77Bb): implicated via orthology, IEA based on SERPINH1 (Hsa)
- Spn77Bc (Serpin 77Bc): implicated via orthology, IEA based on SERPINH1 (Hsa)

Disease: preterm premature rupture of the membranes
A female reproductive system disease characterized by rupture of chorioamniotic membranes before 37 weeks of gestation.
Identifier: DOID:0111144
Synonyms: PPROM; preterm premature rupture of fetal membranes; preterm PROM (pregnancy)
Parent terms: is a female reproductive system disease; is a Fetal Membranes, Premature Rupture
